# regulation of actin filament-based process

Organism: Xenopus tropicalis
Source: Gene Ontology annotations
Aspect: biological process
Evidence codes: IBA biological aspect of ancestor

Any process that modulates the frequency, rate or extent of any cellular process that depends upon or alters the actin cytoskeleton.

Genes annotated directly (1):
- abracl (ABRA C-terminal like): involved in, IBA

Further genes annotated to more specific terms (155):
arhgef10, arap3, efna5, cyfip2, ssh2, naa80, cit, arfip1, cdc42ep5, arpc5l, abl1, sptbn4, arpin, tmod2, itgb1, carmil3, LOC100485792, twf1, kank4, pfn2, rhoa.2, arpc5, capzb, arhgap44, baiap2l2,
tmod4, rhog2, flii, add1, rac2, arhgef26, rnd3, kank3, cdc42ep1, myo3a, vil1, carmil1, kank1, rock1, arhgap28, myo3b, mtpn, LOC116412407, limk1, fhod3, lmod1, svil, arhgap40, rhoc, kank2,
LOC116408406, avil, evl, synpo, add3, vill, rock2, hcls1, ect2, washc5, mtss1, naa20, cdc42ep3, nck1, capza2, lmod2, capza1, fchsd2, LOC100491722, mlst8, capg, limch1, XB5900382, lmod3, cotl1,
ttn, rhof, nck2, synpo2, baiap2l1, tmod1, hip1, dbnl, cdc42ep2, rhpn2, fam107a, arhgef19, ssh3, cyria, rhoa, fchsd1, gmfg, arhgef16, add2, hax1, LOC733735, dbn1, twf2, arap2, pfn1,
plekhg2, asap3, arhgef15, cracd, sptbn2, cyfip1, LOC101730247, baiap2, ssh1, rhobtb2, arfip2, arhgef10l, rac3, LOC100485322, asb2, rhobtb1, gsn, wasf1, scin, abitram, tmod3, cttn, rhpn1, XB5822256, ppm1e,
pak1, sh3bp1, vasp, siglec15l, pick1, cdc42ep4, gmfb, sptbn1, rnd1, LOC100496020, synpo2l, LOC101734770, obscn, arap1, ppm1f, arhgap17, XB5901009, fhod1, plekhh2, wasf2, pak3, ap1ar, rhog, sptb, cyrib,
arhgap18, hip1r, wasf3, ngef, brk1

Identifier: GO:0032970
Parent terms: is a regulation of cellular process
Regulates: regulates actin filament-based process
Child terms with annotated genes: regulation of actin cytoskeleton organization (155)
